Organism: Sus scrofa
Source: Gene Ontology annotations
Aspect: molecular function
Evidence codes: IEA electronic annotation

Genes annotated directly: enables, IEA (7):
- GDPD2 (glycerophosphodiester phosphodiesterase domain containing 2)
- PLCB2 (phospholipase C beta 2)
- PLCD1 (phospholipase C delta 1)
- PLCE1 (phospholipase C epsilon 1)
- PLCG1 (phospholipase C gamma 1)
- PLCH2 (phospholipase C eta 2)
- PLCZ1 (phospholipase C zeta 1)

Further genes annotated to more specific terms (14):
CCR1 CDT1 PLCD4 PLCD3 PLCL2 PLCB4 PLCL1 PLCG2 PLCB3 SMPD1 PLCH1 PLCZ PLCB1 SGMS1

GO term: C-type glycerophospholipase activity
A glycerophospholipase activity that cleaves the first phosphodiester bond between the phosphate and glycerol, producing a mono- or a diacylglycerol, depending on whether the substrate is a lysoglycerophospholipid or a glycerophospholipid.
Identifier: GO:0004629
Synonyms: C-type phospholipase activity; phospholipase C activity
Parent terms: is a glycerophospholipase activity; is a phosphoric diester hydrolase activity
Child terms with annotated genes: phosphatidylinositol-4,5-bisphosphate phospholipase C activity (18); phosphatidylcholine phospholipase C activity (2); phosphatidylinositol phospholipase C activity (3); lysophospholipase C activity (1); GPI anchor phospholipase C activity (1)
